Phenotype: absent whole organism
Species: Xenopus tropicalis
Database: Xenbase phenotype annotations
Description: Absence of whole organism.
Identifier: XPO:0125438
Synonyms: missing whole organism

Genes whose perturbation gives this phenotype (1):
- slc35d1 (solute carrier family 35 member D1): morpholino injection PMID:26100918
